Organism: Rattus norvegicus
Source: Rat Genome Database, Mammalian Phenotype annotations

Genes whose perturbation gives this phenotype (1):
- Hsd11b2 (hydroxysteroid 11-beta dehydrogenase 2): PMID:26077568

Phenotype: enlarged adrenal glands
increased size of the pair of endocrine glands located above the kidney that are responsible for steroid hormone secretion from the cortex and neurotransmitter (such as epinephrine and norepinephrine) secretion from the medulla
Identifier: MP:0000642
Synonyms: increased adrenal gland size
Parent terms: is a abnormal adrenal gland morphology
